regulation of seedling development (GO:1900140)
Arabidopsis thaliana, miEAA, GO Annotations indirect mature

microRNAs (1):
- ath-miR163
